# oxidoreductase activity acting on the CH-NH group of donors

Organism: Homo sapiens
Source: miEAA, miRPathDB GO Molecular function mature

microRNAs (4):
hsa-miR-564 hsa-miR-4447 hsa-miR-4472 hsa-miR-92a-1-5p
